Organism: Mus musculus
Source: Gene Ontology annotations
Aspect: biological process
Evidence codes: ISO sequence orthology

Genes annotated directly (3):
- Crebbp (CREB binding protein): involved in, ISO
- Ep300 (E1A binding protein p300): involved in, ISO
- Kat2b (K(lysine) acetyltransferase 2B): involved in, ISO

GO term: N-terminal peptidyl-lysine acetylation
The acetylation of the N-terminal lysine of proteins.
Identifier: GO:0018076
Parent terms: is a N-terminal protein amino acid acetylation; is a peptidyl-lysine acetylation
